Organism: Bos taurus
Source: Gene Ontology annotations
Aspect: biological process
Evidence codes: IEA electronic annotation

Genes annotated directly (3):
- INTU (inturned planar cell polarity protein): involved in, IEA
- WDPCP (WD repeat containing planar cell polarity effector): involved in, IEA
- CYP26B1 (cytochrome P450 family 26 subfamily B member 1): involved in, IEA

Further genes annotated to more specific terms (3):
HDAC1, SIX1, SIX4

GO term: tongue morphogenesis
The process in which the anatomical structures of the tongue are generated and organized. The tongue is the movable, muscular organ on the floor of the mouth of most vertebrates, in man other mammals is the principal organ of taste, aids in the prehension of food, in swallowing, and in modifying the voice as in speech.
Identifier: GO:0043587
Synonyms: lingua morphogenesis
Parent terms: is a sensory organ morphogenesis; part of tongue development
Child terms with annotated genes: fungiform papilla morphogenesis (3)
